Organism: Caenorhabditis elegans
Source: Gene Ontology annotations
Aspect: molecular function
Evidence codes: IBA biological aspect of ancestor; IDA direct assay; IEA electronic annotation; ISS sequence or structural similarity

Genes annotated directly (4):
- T27F6.6 (Putative neutral sphingomyelinase): enables, IEA; IBA
- asm-2: enables, IDA PMID:9603947; IEA
- asm-1: enables, IDA PMID:9603947; IEA
- asm-3: enables, IEA; ISS

Further genes annotated to more specific terms (1):
- R05D11.9

GO term: sphingomyelin phosphodiesterase activity
Catalysis of the reaction: H2O + sphingomyelin = ceramide + choline phosphate + H+.
Identifier: GO:0004767
Synonyms: sphingomyelinase activity
Parent terms: is a phosphoric diester hydrolase activity; is a sphingophospholipase activity
Child terms with annotated genes: sphingomyelin phosphodiesterase D activity (1); acid sphingomyelin phosphodiesterase activity (3)
